Phenotype: Elevated CSF saccharopine concentration
Species: Homo sapiens
Database: Human Phenotype Ontology gene annotations
Description: Concentration of saccharopine in the cerebrospinal fluid (CSF) above the upper limit of normal.
Identifier: HP:6000270
Synonyms: Saccharopine present in CSF
Parent terms: is a Abnormal CSF amino acid concentration

Genes with this phenotype in their diseases (1):
- AASS (aminoadipate-semialdehyde synthase): hyperlysinemia (OMIM:238700)
